LINC02311
Homo sapiens, Enrichr library lncHUB lncRNA Co-Expression

Set type: genes whose expression correlates most with the named gene across public RNA-seq samples
Resource: https://amp.pharm.mssm.edu/lnchub/

Genes (100):
AASS, ABCA6, ABCB11, ADPRM, ALKBH2, AMDHD1, APBA1, APEX1, ARMC12, ARMH2, ARSK, ASGR1, ASL, ATXN7L1, C17orf100, CCDC38, CCL16, CFHR5, CLDN14, CPN1, CPS1, CTH, CTU1, CYP2E1, CYP3A43,
CYP3A7, ETNK2, FH, FMO5, FUOM, FXYD1, GADD45G, GCDH, GLT1D1, GLTPD2, GNMT, GOT1, GPT, GPT2, GYS2, H2AC1, HGD, HJV, HPD, HSD11B1, IGFBP1, IGSF23, IL6R, INSIG1, ITIH3,
KCNJ8, KCNU1, KLF15, KRTAP19-4, LECT2, LEPR, LRFN1, LYPD1, MARS2, MAT1A, MBNL3, MLXIPL, NADK2, NAGS, NECAB3, NMT2, NR1I2, NR1I3, NUGGC, PAH, PFKFB1, PGBD5, PHF8, POR, RCL1,
RGN, RORA, SARDH, SCML1, SEMA6C, SLC13A5, SLC25A15, SLC25A2, SLC27A5, STAMBPL1, SUV39H1, SYSRN, TADA1, TCP10L, TLCD4, TLE1, TM4SF5, TMCO6, TOMM40L, TRIM35, UPP2, VIPAS39, XAGE5, ZFAND5, ZNF341
